Organism: Homo sapiens
Source: Harmonizome dataset GeneRIF Biological Term Annotations
Set type: biological term
Association: gene-biological term associations from literature-supported statements describing functions of genes
Measurement: association by literature curation

Genes (15):
ATAT1, C3, CHEK1, CNTN1, CR2, CTDP1, CTSL, FDPS, FH, GTF2F1, ITGB1BP1, KIF11, MTOR, PTPRZ1, TPI1

Gene list: cocrystal
